# Regulation of Plasma Membrane Bounded Cell Projection Organization (GO:0120035)

Organism: Homo sapiens
Source: Enrichr library GO Biological Process 2026
Set type: genes annotated to a Gene Ontology biological process
Resource: http://www.geneontology.org/

Genes (33):
- TREM2 (triggering receptor expressed on myeloid cells 2)
- NTNG2 (netrin G2)
- KIF26A (kinesin family member 26A)
- PSEN1 (presenilin 1)
- CAMK1D (calcium/calmodulin dependent protein kinase ID)
- CAMK2G (calcium/calmodulin dependent protein kinase II gamma)
- AKT1 (AKT serine/threonine kinase 1)
- ZNF365 (zinc finger protein 365)
- BRSK1 (BR serine/threonine kinase 1)
- LIMA1 (LIM domain and actin binding 1)
- ULK4 (unc-51 like kinase 4)
- PTEN (phosphatase and tensin homolog)
- FBXO7 (F-box protein 7)
- GSK3B (glycogen synthase kinase 3 beta)
- FCGR2B (Fc gamma receptor IIb)
- FRMD7 (FERM domain containing 7)
- HOMER1 (homer scaffold protein 1)
- ACAP3 (ArfGAP with coiled-coil, ankyrin repeat and PH domains 3)
- NTNG1 (netrin G1)
- APP (amyloid beta precursor protein)
- BRSK2 (BR serine/threonine kinase 2)
- IL1RAPL1 (interleukin 1 receptor accessory protein like 1)
- VPS35 (VPS35 retromer complex component)
- GSK3A (glycogen synthase kinase 3 alpha)
- TBR1 (T-box brain transcription factor 1)
- MBOAT1 (membrane bound glycerophospholipid O-acyltransferase 1)
- NDEL1 (nudE neurodevelopment protein 1 like 1)
- NCS1 (neuronal calcium sensor 1)
- ZNF804A (zinc finger protein 804A)
- CCDC88A (coiled-coil and HOOK domain protein 88A)
- CTNNA2 (catenin alpha 2)
- RAB40B (RAB40B, member RAS oncogene family)
- MARK1 (microtubule affinity regulating kinase 1)
